Organism: Homo sapiens
Source: Harmonizome dataset HMDB Metabolites of Enzymes
Set type: metabolite
Association: protein-metabolite associations by manual literature curation
Measurement: association by literature curation

Genes (34):
APOA1 APOA4 APOA5 APOB APOC3 APOE CD36 CEL CES1 CETP CPT1A CPT1B CPT2 DGAT1 DGAT2 LIPA LIPC LIPE LIPF LIPG LPL MGLL MOGAT1 MOGAT2 MOGAT3
MTTP P4HB PLB1 PNLIP PNLIPRP1 PNLIPRP2 PNPLA3 PNPLA4 SLC27A1

Gene list: TG(18:3(6Z,9Z,12Z)/16:1(9Z)/20:3n6)
Link: http://www.hmdb.ca/metabolites/HMDB52959
